Organism: Homo sapiens
Source: Harmonizome dataset PFOCR Pathway Figure Associations 2024
Set type: pathway
Association: protein-pathway associations extracted from figures in published literature
Measurement: association by literature curation

Genes (14):
- BDP1 (BDP1 general transcription factor IIIB subunit)
- CKB (creatine kinase B)
- CREG1 (cellular repressor of E1A stimulated genes 1)
- HDAC1 (histone deacetylase 1)
- RB1 (RB transcriptional corepressor 1)
- KLF10 (KLF transcription factor 10)
- PAX3 (paired box 3)
- AP3M2 (adaptor related protein complex 3 subunit mu 2)
- SP1 (Sp1 transcription factor)
- KRT17 (keratin 17)
- HCFC1 (host cell factor C1)
- CDKN2B (cyclin dependent kinase inhibitor 2B)
- KLF6 (KLF transcription factor 6)
- ID1 (inhibitor of DNA binding 1)

Gene list: PMC2277413__F5
Gene Network B (Pathway Figure Optical Character Recognition, )
Study: PMC2277413
Link: https://pfocr.wikipathways.org/figures/PMC2277413__F5.html
